anaphase-promoting complex-dependent catabolic process
Nakaseomyces glabratus CBS 138, Gene Ontology annotations

The chemical reactions and pathways resulting in the breakdown of a protein or peptide by hydrolysis of its peptide bonds, initiated by the covalent attachment of ubiquitin, with ubiquitin-protein ligation catalyzed by the anaphase-promoting complex, and mediated by the proteasome.

Identifier: GO:0031145
Synonyms: anaphase-promoting complex-dependent proteasomal ubiquitin-dependent protein breakdown; anaphase-promoting complex-dependent proteasomal ubiquitin-dependent protein catabolic process; anaphase-promoting complex-dependent proteasomal ubiquitin-dependent protein catabolism; anaphase-promoting complex-dependent proteasomal ubiquitin-dependent protein degradation; APC-dependent proteasomal ubiquitin-dependent protein catabolic process; APC-dependent proteasomal ubiquitin-dependent protein catabolism
Parent terms: is a proteasome-mediated ubiquitin-dependent protein catabolic process
Aspect: biological process
Evidence codes: IEA electronic annotation

Genes annotated directly: acts upstream of or within, IEA (5):
- CAGL0A00605g
- CAGL0F06787g
- CAGL0I04576g
- CAGL0J02618g
- CAGL0L06578g
